cacybp
Homo sapiens, Harmonizome dataset GeneRIF Biological Term Annotations

calcyclin binding protein. The protein encoded by this gene is a calcyclin binding protein. It may be involved in calcium-dependent ubiquitination and subsequent proteosomal degradation of target proteins. It probably serves as a molecular bridge in ubiquitin E3 complexes and participates in the ubiquitin-mediated degradation of beta-catenin. Two alternatively spliced transcript variants encoding different isoforms have been found for this gene. [provided by RefSeq, Jul 2008] (NCBI Entrez Gene Database, 27101)

Set type: biological term
Association: gene-biological term associations from literature-supported statements describing functions of genes
Measurement: association by literature curation

Genes (3):
ABCB1, CACYBP, PTGS2
